spindle
Danio rerio, Gene Ontology annotations

The array of microtubules and associated molecules that forms between opposite poles of a eukaryotic cell during mitosis or meiosis and serves to move the duplicated chromosomes apart.

Identifier: GO:0005819
Parent terms: is a intracellular membraneless organelle; part of microtubule cytoskeleton
Child terms with annotated genes: spindle pole (57); aster (1); spindle microtubule (17); spindle midzone (9); MMXD complex (1); mitotic spindle (25); meiotic spindle (4)
Aspect: cellular component
Evidence codes: IBA biological aspect of ancestor; IDA direct assay; IEA electronic annotation; IGI genetic interaction; ISS sequence or structural similarity

Genes annotated directly (14):
- ccsapa (centriole, cilia and spindle associated protein a): is active in, IBA
- cdc14aa (cell division cycle 14Aa): located in, IDA PMID:23027426
- cdc14b (cell division cycle 14B): located in, IDA PMID:21177342
- dvl3a (dishevelled segment polarity protein 3a): located in, IGI with fzd7a PMID:21074723
- fbxo5 (F-box protein 5): is active in, IBA | located in, ISS
- jtb (jumping translocation breakpoint): colocalizes with, IBA | located in, IEA
- katnb1 (katanin regulatory subunit B1): located in, ISS; IEA
- kif2a (kinesin family member 2a): is active in, IBA
- kif2c (kinesin family member 2C): is active in, IBA
- mad2l2 (mitotic arrest deficient 2 like 2): located in, ISS; IEA
- numa1 (nuclear mitotic apparatus protein 1): located in, IGI with fzd7a PMID:21074723
- sirt2 (sirtuin 2 (silent mating type information regulation 2, homolog) 2 (S. cerevisiae)): located in, ISS
- spast (spastin): is active in, IBA | located in, IEA
- spice1 (spindle and centriole associated protein 1): is active in, IBA | located in, IEA

Genes annotated directly: located in, IEA (71):
acot13, afg2b, agbl5, anapc5, arhgef2a, arl2bp, arl3b, arl8ba, arl8bb, atat1, aurkb, ccdc69, cdc14ab, cdca8, clasp1a, clasp2, crmp1, cyld, cyldl, dctn1a, dctn1b, dcun1d5, eml3, haspin, haus1,
haus3, haus6, hmmr, incenp, ino80, katnal2, kbtbd8, kif14, kif15, kif16ba, kif20a, kif20ba, kif20bb, kif23, klhl21, klhl22, lats2, limk2, mapk3, mms19, ndel1a, ndel1b, nme7, nusap1, pin4,
rcc2, sack1d, sbds, septin15, septin2, septin7b, shcbp1, si:ch211-195o20.7, ska1, ska2, ska3, specc1, specc1la, specc1lb, spout1, tbck, tpra, tprb, tpx2, trappc14, zgc:63587

Genes annotated directly: is active in, IBA | located in, ISS; IEA (4):
- katna1 (katanin catalytic subunit A1)
- katnal1 (katanin p60 subunit A like 1)
- mzt2b (mitotic spindle organizing protein 2B)
- mzt1 (mitotic spindle organizing protein 1)

Further genes annotated to more specific terms (52):
- abraxas2 (abraxas 2, BRISC complex subunit)
- aspm (assembly factor for spindle microtubules)
- bccip (BRCA2 and CDKN1A interacting protein)
- birc6 (baculoviral IAP repeat containing 6)
- brcc3 (BRCA1/BRCA2-containing complex, subunit 3)
- cenpf (centromere protein F)
- cep104 (centrosomal protein 104)
- cep128 (centrosomal protein 128)
- cep19 (centrosomal protein 19)
- cep44 (centrosomal protein 44)
- cep57l1 (centrosomal protein 57, like 1)
- cep63 (centrosomal protein 63)
- cep89 (centrosomal protein 89)
- ckap5 (cytoskeleton associated protein 5)
- csnk1da (casein kinase 1, delta a)
- csnk1db (casein kinase 1, delta b)
- cspp1a (centrosome and spindle pole associated protein 1a)
- cspp1b (centrosome and spindle pole associated protein 1b)
- ddx11 (DEAD/H-box helicase 11)
- firrm (fignl1 interacting regulator of recombination and mitosis)
- golga2 (golgin A2)
- haus2 (HAUS augmin like complex subunit 2)
- hnrnpub (heterogeneous nuclear ribonucleoprotein Ub)
- irag2 (inositol 1,4,5-triphosphate receptor associated 2)
- kansl3 (KAT8 regulatory NSL complex subunit 3)
- kif11 (kinesin family member 11)
- kntc1 (kinetochore associated 1)
- map9 (microtubule-associated protein 9)
- mapkbp1 (mitogen-activated protein kinase binding protein 1)
- mapre1a (microtubule-associated protein, RP/EB family, member 1a)
- mapre1b (microtubule-associated protein, RP/EB family, member 1b)
- mapre3a (microtubule-associated protein, RP/EB family, member 3a)
- mapre3b (microtubule-associated protein, RP/EB family, member 3b)
- nek6 (NIMA-related kinase 6)
- nek7 (NIMA-related kinase 7)
- nup62l (nucleoporin 62 like)
- odf2a (outer dense fiber of sperm tails 2a)
- odf2b (outer dense fiber of sperm tails 2b)
- plk2a (polo-like kinase 2a (Drosophila))
- ppp2cab (protein phosphatase 2 catalytic subunit alpha b)
- rad21a (RAD21 cohesin complex component a)
- rae1 (ribonucleic acid export 1)
- rmdn3 (regulator of microtubule dynamics 3)
- rtraf (RNA transcription, translation and transport factor)
- si:dkeyp-115e12.6 (si:dkeyp-115e12.6)
- spdl1 (spindle apparatus coiled-coil protein 1)
- tacc1 (transforming, acidic coiled-coil containing protein 1)
- tbccd1 (TBCC domain containing 1)
- topbp1 (DNA topoisomerase II binding protein 1)
- ttc28 (tetratricopeptide repeat domain 28)
- tubgcp3 (tubulin gamma complex component 3)
- unc119a1 (unc-119 lipid binding chaperone a1)
